Organism: Homo sapiens
Source: miEAA, GO Annotations mature

microRNAs (3):
- hsa-miR-146a-5p
- hsa-miR-140-5p
- hsa-miR-708-5p

microRNA set: negative regulation of toll-like receptor 4 signaling pathway (GO:0034144)
